sgta
Homo sapiens, Harmonizome dataset GeneRIF Biological Term Annotations

small glutamine-rich tetratricopeptide repeat (TPR)-containing, alpha. This gene encodes a protein which is capable of interacting with the major nonstructural protein of parvovirus H-1 and 70-kDa heat shock cognate protein; however, its function is not known. Since this transcript is expressed ubiquitously in various tissues, this protein may serve a housekeeping function. [provided by RefSeq, Jul 2008] (NCBI Entrez Gene Database, 6449)

Set type: biological term
Association: gene-biological term associations from literature-supported statements describing functions of genes
Measurement: association by literature curation

Genes (5):
AR GET4 SGTA UBL4A BAG6
